# Hemoglobinopathy Toms River ORPHA:280615

Organism: Homo sapiens
Source: Enrichr library Orphanet Augmented 2021
Set type: genes associated with a disease
Resource: http://www.orphadata.org/

Genes (101):
TRIM58, HBZ, GYPA, TAL1, PPBP, ALAS2, PAGE2B, FBXO7, PHOSPHO1, HBG1, RHAG, MS4A3, HBQ1, HBB, GRAP2, DDX11L10, CMTM2, MCEMP1, MYL4, AHSP, SLFN14, HBM, GYPB, GP6, HBA2,
DPEP2, IFIT1B, TSPAN32, ACRBP, MPIG6B, ADGRG3, TRIM10, AQP10, APOBEC3A, CLEC1B, LY6G6E, ADGRE3, FCGR3B, NLRP12, OR51AB1P, CXCR1, HBA1, HBG2, LGALS12, BEND2, HBBP1, RHD, SPTA1, PTCRA, HEMGN,
KLF1, KEL, GP9, AC104389, CASS4, LYL1, HCG27, RASGRP4, CR1L, SPN, GFI1B, PF4, MEFV, MFSD2B, LILRA2, SLC4A1, SOFU1, HBD, TREML1, LY6G6F, DEFA4, FFAR2, C3orf86P, SLC11A1, ADGRE2,
OR2W3, P2RX1, CSF3R, ITGA2B, C11orf21, CA1, CR1, FCN1, DEFA1, LILRA5, RGS18, EPB42, DEFA1B, NFE2, GATA1, CD33, HBE1, SLC25A37, PADI4, CXCR2, PRAM1, TREML2, TUBB1, CLC, S100A12,
DEFA3
